GO term: negative regulation of phosphatidylinositol biosynthetic process
Species: Rattus norvegicus
Database: Gene Ontology annotations
Description: Any process that decreases the frequency, rate or extent of the chemical reactions and pathways resulting in the formation of phosphatidylinositol.
Identifier: GO:0010512
Parent terms: is a regulation of phosphatidylinositol biosynthetic process; is a negative regulation of phospholipid biosynthetic process
Regulates: negatively regulates phosphatidylinositol biosynthetic process
Aspect: biological process
Evidence codes: ISO sequence orthology; ISS sequence or structural similarity

Genes annotated directly (2):
- Pdgfa (platelet derived growth factor subunit A): involved in, ISS; ISO
- Pdgfb (platelet derived growth factor subunit B): involved in, ISS; ISO
